GO term: Cul7-RING ubiquitin ligase complex
Species: Xenopus laevis
Database: Gene Ontology annotations
Description: A ubiquitin ligase complex in which a cullin from the Cul7 subfamily and a RING domain protein form the catalytic core; substrate specificity is conferred by a Skp1 linker and an F-box protein.
Identifier: GO:0031467
Synonyms: CDL7 complex; CRL7 complex; cullin-RING ligase 7; SCF7 complex
Parent terms: is a cullin-RING ubiquitin ligase complex
Aspect: cellular component
Evidence codes: ISS sequence or structural similarity

Genes annotated directly (1):
- skp1.L (S-phase kinase-associated protein 1 L homeolog): part of, ISS
